Organism: Aspergillus nidulans FGSC A4
Source: Gene Ontology annotations
Aspect: molecular function
Evidence codes: IBA biological aspect of ancestor; IEA electronic annotation

Genes annotated directly (1):
- ANIA_05834 (putative GPI anchored protein): enables, IBA; IEA

Genes annotated directly: enables, IEA (5):
- rodA (hydrophobin rodA)
- ANIA_07539 (hydrophobin family protein)
- dewA (hydrophobin dewA)
- ANIA_01837 (hydrophobin family protein)
- ANIA_06401 (uncharacterized protein)

GO term: structural constituent of cell wall
The action of a molecule that contributes to the structural integrity of a cell wall.
Identifier: GO:0005199
Parent terms: is a structural molecule activity
